Organism: Mus musculus
Source: singleCellBase
Tissue: Lymph node

Markers, PMID 31457092 (3):
- Lef1 (lymphoid enhancer binding factor 1)
- Igfbp4 (insulin-like growth factor binding protein 4)
- Sell (selectin, lymphocyte)

Cell type: Naive cells, Lymph node
Papers: Aging promotes reorganization ofthe CD4 T cell landscape toward extreme regulatory and effector phenotypes
